Organism: Homo sapiens
Source: Harmonizome dataset PFOCR Pathway Figure Associations 2024
Set type: pathway
Association: protein-pathway associations extracted from figures in published literature
Measurement: association by literature curation

Genes (10):
- CD28 (CD28 molecule)
- CD4 (CD4 molecule)
- CD80 (CD80 molecule)
- CD86 (CD86 molecule)
- FOXP3 (forkhead box P3)
- GRB2 (growth factor receptor bound protein 2)
- ITK (IL2 inducible T cell kinase)
- LAT (linker for activation of T cells)
- LCK (LCK proto-oncogene, Src family tyrosine kinase)
- STAT5B (signal transducer and activator of transcription 5B)

Gene set: PMC10981134__F1
Main alterations in TCR signaling pathway and accessory molecules associated with autoimmunity/immunodeficiency (Pathway Figure Optical Character Recognition, )
Study: PMC10981134
Link: https://pfocr.wikipathways.org/figures/PMC10981134__F1.html
